Organism: Mus musculus (genes given as human orthologs)
Source: Harmonizome dataset MPO Gene-Phenotype Associations
Set type: phenotype
Association: gene-phenotype associations from phenotyping studies of knockout mice
Measurement: association by various assays depending on phenotype

Genes (9):
ARHGAP35, GDF11, KDM2B, MITF, PAX2, PITX2, RPL24, RPS7, TFAP2A

Set: abnormal optic fissure closure
failure to initiate and/or complete closure of the transient gap in the ventral margin of the developing optic cup; fusion of the optic fissure begins with apposition of the inferior lips of the ventral-most optic cup and continues anteriorly toward its rim and posteriorly along the optic stalk; failure or late closure of the optic fissure prevents the establishment of normal fetal intraocular pressure and can result in microphthalmia associataed with colobomas (Mammalian Phenotype Ontology, MP_0012535)
Link: http://www.informatics.jax.org/searches/Phat.cgi?id=MP:0012535
